Organism: Saccharomyces cerevisiae S288C
Source: Saccharomyces Genome Database phenotype annotations

Genes whose perturbation gives this phenotype (3):
- BMH1 (14-3-3 family protein BMH1): null, classical genetics PMID:22484491
- PTC1 (type 2C protein phosphatase PTC1): null, classical genetics PMID:16956380
- PGM2 (phosphoglucomutase PGM2): null, classical genetics, YPGal (2%) PMID:15164360

Phenotype: ionic stress resistance: decreased (tetramethylammonium)
Parent terms: is a ionic stress resistance: decreased
